NONMMUG029337
Mus musculus, miEAA, NPInter mature

microRNAs (4):
- mmu-miR-882
- mmu-miR-185-5p
- mmu-miR-6540-5p
- mmu-miR-3473a
